nuclear proteasome complex (GO:0031595)
Caenorhabditis elegans, WormEnrichr library GO Cellular Component 2018

Set type: genes annotated to a Gene Ontology cellular component

Genes (9):
rpt-6, rpt-3, C10G11.8, rpt-2, F56F11.4, rpt-4, rpt-5, rpt-1, rpn-5
